MDA MB435 (part 1 of 2)
Homo sapiens, Harmonizome dataset BioGPS Cell Line Gene Expression Profiles

Was originally considered to be a breast cancer cell line but has since been identified as a melanoma cell line. (Experimental Factor Ontology, EFO_0001213)

Set type: cell line
Association: gene-cell line associations by differential expression of gene across cell lines
Measurement: gene expression by microarray

High expression (2460):
ART3, COX5B, CTSF, RRP8, COL9A1, HACL2, HCG4, HCG9, APBB1, H4C11, DELE1, FAM86C1P, SLC13A2, RBMXL2, BRDT, PRSS50, BCKDK, ITPK1, MAGEA12, HOXD13, SCTR, TMEM8B, CTAG2, RAVER2, RXRG,
GSTT2, PTTG3P, DENND6B, TRIM48, ASPA, RIPOR2, RNF167, URM1, MOCS1, FCGR1BP, SLC5A4, NDRG2, PKNOX2, DPF3, ZNF174, FNTB, ACP5, FARP2, PRKCD, MUL1, PRR7, DNAL4, ROPN1B, CLEC10A, CTNS,
ACO2, ZMYM3, SAP30L, CCDC22, GGA1, PLEKHM2, MIEF1, DND1, MAP2K5, PIGO, USE1, PDE6D, STIMATE, RNF123, BTBD18, TUB, QDPR, TFG, AURKAIP1, GDF11, TBC1D22A, HTRA2, HPS1, ANP32CP, STOML1,
AURKC, FAM53B, IMPDH1, FAM13C, PHAF1, CTSZ, TTC31, SLC37A4, FGD1, HEMK1, IFNA10, SLC25A11, COMMD4, TUBB1, RRP7A, PIMREG, ALG3, INTS9, MAP3K3, LYPLA2, POLDIP3, AGBL2, SUN2, TRAF3IP2, ARAP1,
FETUB, IFNB1, CLCA4, INTS11, ATXN3L, CYP17A1, ZFPL1, BFAR, PREX2, SKIC2, MDH1, SLC25A5, BABAM1, TMEM115, APH1A, IDH3G, ACOT8, SFXN3, MYH2, ESRRA, FAHD2A, TRMT2A, DCPS, ITGB1BP2, HAUS7,
OR2J2, TEX264, UBIAD1, MPDU1, DEXI, MAP3K11, HDHD5, IKZF3, DGAT1, APOBEC3C, CBR3, WDR46, STX10, PEX14, DDT, MAFF, TNFSF8, RTF2, PREP, NAA60, ACTR1B, PTTG1, MRPS18A, NOL6, MTMR14,
GPAA1, PPP2R5D, ELK1, APEX2, PPP1R11, PLOD3, IL21, ADCK2, SRPRA, NR1H2, YJU2B, TUFM, TMEM177, MRPS11, APOO, GIPC1, MAGEA3, STK10, PXMP4, CYB561D2, RETREG2, LYPLA2P1, NTHL1, RXRB, CASS4,
KCNE5, ADSL, OTC, PLSCR3, EIF2B5, GOT1, POLR3D, FXR2, DPM2, CLTA, DVL2, APOBEC3B, GRIK4, TWF2, VKORC1, GSTK1, COX8A, DHRS1, CRX, CGGBP1, HMOX2, MAGEA6, GPR75, BCS1L, AP1S1,
NOX3, PTPN18, PARVB, RBPJL, MYBBP1A, ZBTB7C, SH3GL1, MPP2, ATG3, CLUH, EPX, DYNC1I1, TRIOBP, GYPC, IL25, CLPB, PLD2, CFHR5, COX7B, EIF4E2, TRPV1, CAD, TRIM27, HSD17B10, KRT85,
CLN3, HIBCH, FARSA, DERL2, SCAMP3, CBR1, ECM1, HAO1, NOL4, ACOT7, KCNS3, SHQ1, THEM6, NDUFB7, ETV4, FAM110D, RAB40A, PGAM2, SLC25A44, HIGD2A, MYCNOS, GET3, CYC1, SUCLG1, HCRTR1,
TMEM164, SGCD, SH2B1, PMF1, GYG2, ENTPD2, ABCD1, GTPBP1, SPSB1, SPINT3, HPGDS, GDPD5, GFM1, MUC7, LOC646934, GAL3ST4, ECE2, TULP1, ADAMTS8, FSTL4, FGF14, ANGPTL7, DAAM2, ENTREP1, TRIM46,
BCHE, CA14, ADGB, PDE7B, TNNI1, CYP2A13, CYB5R2, SRY, TNFRSF14, FCGR2A, ZIC1, LZTS1, ASIC4, TSPAN9, FCMR, EEF2KMT, ERC2-IT1, COQ8B, PSG11, SLC19A4P, TSPY1, CSPG4, GPR3, THOC5, NAGA,
AMELX, MRPL34, SPATA31C2, VPS11, KCNC2, TEX13A, RNASEH2A, PIK3R4, MIR600HG, VAX2, PURG, GHRHR, TTYH1, ABCB11, NDUFB5, TNN, ALAD, KLF1, CRISP2, RNF25, RER1, EPOR, ATP4B, NDUFB4, L1TD1,
PHB2, APEH, MAP3K6, THRA, STATH, GDF3, GABPB1-IT1, TNS2, COX7A2, GCDH, TEX261, HIGD1B, TRAPPC12, RPL35, PLCG1, TBC1D16, PMPCA, PEX26, DYNLL1, TRIM26, MAGEA5P, TSC22D4, RAD23A, H2AC16, GMEB2,
ANKRD36BP2, IP6K1, TRIM17, TYRO3, ADH1C, TSBP1, COG7, NUP214, CLCN7, THNSL1, MAGEC3, LOC100130741, JRK, ABHD6, CACNG5, TSC2, IMP4, EFCAB6, LRRC47, GPRC5B, CIAO1, NDUFA6, SPRR2C, PTPN1, UBTD1,
DCC, TNP1, MON1B, SKIC8, BIN3, ATOSB, VHL, LBX1, MMRN2, PCDH11X, TMSB15B, SLC9A7, UBXN1, FN3KRP, DNPEP, CERS4, AGMAT, LPXN, CYP27A1, OR7E37P, P2RY13, MGRN1, SLC67A1-AS, CUL7, FOXRED2,
ASMT, MTMR7, GRIA4, TMEM109, ECSIT, EIF3L, C11orf24, NR2E3, GJB1, VPS26C, GAB2, MUSK, MED12, CCNK, KLHDC8A, AKR1C4, SFTPD, GGCX, ARNT2, SEC61A1, AAR2, B4GALT7, MTG1, KIF1C, TAAR3P,
GPN2, FAXDC2, SLC6A5, RPL39L, FASTKD4, CYP4B1, IFNA8, PPP1R3A, IFNA2, PRPF8, KRT37, SZRD1, SLC39A1, MOSPD3, TRPC2, NPBWR2, AHSP, NEUROG2, NELFB, GLRX5, NUBP2, FAM86B1, GAST, GNL3LP1, UBL4A,
USP19, NFS1, SHPK, NDUFS3, MPG, TGFBRAP1, SLC22A13, EIF3G, FMO3, GABRA6, NDUFA1, FDX1, GSTO1, RUSF1, DESI1, RNF130, FLT3LG, HPS5, INTS5, ZNHIT1, NDUFB2, MCM3AP, AIP, POLR2J, CNPPD1,
P2RX3, PYGB, SAMM50, VPS33B, NOL10, SSR2, USP5, LPAR4, WSCD2, GRIP1, PEX16, CD320, CC2D1A, COX7C, TGM4, BTF3P11, NPVF, NECAB3, GSTM4, MSRB2, EGOT, PCDHB12, MYO15A, DCTN3, CT62,
IFNA16, VPS16, DUOX2, TEKT2, H2AC15, GCNT4, SLC18A1, SLC17A5, CPN1, BHMT, GPR143, TRAIP, CD244, NRL, CST4, SYNE3, MOGS, KIR3DL3, OCEL1, CELA3B, RS1, MAGEB1, RHOBTB2, NPHP4, SH3TC2,
BEST1, CSF3, RAB38, CAPN3, LRAT, SLC5A12, ZNF391, SNTA1, SLC13A1, HRH4, ANKFY1, ING4, IFNW1, GBX2, TCP10L3, RAB3A, NHP2, ABI3BP, PPM1F, MCTS1, ZNF350, NR0B1, GNAT1, C1orf56, CHRNB4,
SNCB, ISOC2, GNAO1, MIA2, SLC36A1, GIMAP4, RMND5B, CYSLTR1, TSPAN4, SLC35F5, MS4A3, SLC1A4, ATP5MF, DIO1, GRIK3, GEMIN6, NOX1, B3GALT1, IL12B, ZNF549, ALG12, ATP6V1B1, RPAP1, AKR7A3, MCUR1,
PDZRN4, DAXX, AP4M1, NOL12, MROH7, EXOSC4, MRPL35, TAF1C, UCP1, MLF2, SCT, CD160, WRNIP1, CCKBR, KCND2, SGSM2, SIPA1, GSN, AAAS, CINP, TTI2, TREML2, IGH, LOC441601, BMP8B,
CLDN5, GPR85, GATB, CSHL1, ARPP21, KIF3C, FKBP15, TYW2, DRD3, SLC17A2, IFNA17, SNU13, VPS50, NFKBIL1, NAGPA, SLC41A3, SCN3B, TMX2, YIPF3, NARS2, TSPAN14, KIR2DS2, CIDEA, OXLD1, SLC26A3,
GPS1, CDR1, MRPS30, ST6GAL1, TUBGCP2, MTCH1, SNUPN, MMP24, VNN3P, NDRG1, CLEC5A, SPRY4, TRIM32, TREH, AMOT, CDX4, ABCB9, XPO6, FCER1A, SLC1A6, MACROD1, POLA2, SPATA6L, TNNI2, RAB40AL,
HMGXB3, ALDOB, DSG1, CDK4, POU5F1B, CCL18, MBL1P, SREBF2, EDC3, TLE1, ABCD2, HSPBP1, CDK5, CRIP2, CPB1, MTCH2, RALY, NCLN, AQP5, S100A12, PRKCSH, WDR91, GNL1, MNT, SLC18A3,
SLCO4A1, PRG3, PEX5L, ATP13A1, UBAC1, AHCY, GPS2, ZNF234, MGC4859, ITGA2B, NEUROG1, AGO1, POLR2H, FGF20, RAB7A, GYS1, POLR2F, CENPM, CUBN, DNASE1L1, DDX4, CDIPT, GPATCH4, RFNG, BMP15,
CIAO2B, AP1S2, RIPK4, PJA1, RANGAP1, H1-6, SYCE1L, TCTA, FAM32A, PEX10, FSHB, RNF14, ADCY3, HCCS, B9D1, TXN2, PHLPP1, SSX7, WDR18, SDK2, PFDN6, SCLY, METTL9, MORC1, TPI1,
OSBPL7, GYS2, SHARPIN, GHRH, SI, SLC52A2, MROH9, NLRX1, AUP1, GFUS, WRAP73, SGSM3, KLHDC3, EMCN, MS4A4A, M6PR, KCNB2, DLGAP1, NHEJ1, ALDH9A1, BBOX1, ASIC1, ZDHHC24, CDK16, ZFHX2,
TRPC4AP, PLA2G1B, KPTN, LDB3, KDR, CRP, IKZF4, HPS4, MIF, PRM2, TPRA1, AAMP, EDNRB, ITIH4, CNPY3, OBSL1, LAGE3, NIPAL3, COPS7A, DHRS11, ATP5MC3, ITFG2, ELOVL2, STK16, LOC202181,
PHLDB1, S100A5, MRPS22, SHMT1, PITPNA, PRDM16, PMM1, RPL23AP53, TMEM51, H4C1, GABRA1, ERGIC3, EXTL3, PTCD1, ACSBG1, SLC1A7, MAP4K2, PNLIPRP2, ST3GAL6, ANTXR1, DCT, CITED1, MAT1A, H2AJ, FAM174B,
ARRB1, CASR, STK32B, SPAG6, HSPBAP1, CARTPT, LRCH3, SOX10, TMEM176B, SERPINA10, RENBP, ENPP2, ZDHHC14, ARHGAP4, DEPTOR, ST7L, ST6GALNAC2, PPP1R3D, TYR, HOXB1, MYH13, EGFL6, POU3F1, RAB3D, CLCN2,
STON1, SLC22A1, STAP2, HRH3, C8orf44, OXT, KEL, TRAV8-3, POLR2K, ATG9A, PLP1, ONECUT2, THAP7, PTTG2, TBX1, FBXL7, SNX1, ITIH2, NDUFA9, ATP8B3, AFG2B, MEN1, CRISP3, ZXDB, LTB4R2,
TSPO, TUBA8, TSHB, LINC00588, CBX6, KRT2, TREX1, NAG18, FSCN2, ERN1, NPRL2, GPR37L1, GGTLC2, PLA2G2F, MAD2L1BP, METTL2B, ABR, GVINP1, FLT3, MICAL3, GALE, SLC38A7, PLPPR1, MYT1, MYO1C,
ADARB2, NELFE, SKI, RTL8A, PQBP1, OLFM4, ELP5, PCSK7, STARD7, SPCS1, MUS81, ATP1B4, CADPS, MYH4, EBF2, PCIF1, AGK, VPS37C, CAPN6, BAK1, POMGNT1, SERPINB3, UBL5, PBOV1, AVPR2,
CYP2C19, PSRC1, KERA, TMED3, ZNF155, MRPL44, KLK3, NDE1, GYG1, UQCRQ, DUSP22, POFUT1, ABHD17A, FAM174C, NHLH2, UQCRC1, EDEM2, E2F1, SHFL, CTNNBIP1, MINAR1, SRD5A1, RIC3, MSTN, ACSM1,
PPFIA2, SLC67A1, ATG101, TIMM8A, PCTP, ZNF710, GSTT1, SNRNP200, ABTB2, OR1E1, DUT, PMM2, MUC16, SERPINB13, RNPEPL1, CD2BP2, DAZL, PDHA2, CHERP, B3GAT3, TK1, FRMPD1, DHPS, LCE2B, TRDV3,
P2RY10, RAB5C, ANAPC13, MBNL3, KLHL41, CCDC57, UBA1, SLC49A3, SYNPO2L, NELL1, FXYD7, SPATA6, IFNA6, ASB6, CCDC134, NR2F6, RMDN1, GEMIN4, CELA2B, SCN4A, OGG1, IFT81, CPLX2, VWA7, IDH3A,
PCDHGA11, MREG, SCARB1, ZNF225, SERPINI2, ZNF263, GSDMD, NDUFS2, P2RY14, ATP5PF, KRT24, TMOD2, ACVRL1, LRRC19, POU6F1, SLC35A2, FHL5, PANK4, WFDC8, SLC22A7, GNMT, PDE6H, RAX, ENTPD6, CLPP,
CABIN1, SMIM14, FASTK, BRD7P3, RHOT2, SIGLEC8, OBSCN, INO80B, GGA2, ZBBX, GTF2A2, COX7A2L, MINK1, CXCL9, JOSD1, FUZ, HTR2C, HS1BP3, HS3ST3B1, SCGB1A1, CNMD, CSN3, RERGL, PLPP2, CFAP68,
THAP9, TMEM121, DDA1, HTR7, HPS6, FBXO4, CYP7A1, ST3GAL4, QARS, SCGB2A1, COPG2IT1, CRYBA2, ZNF362, CACNA1B, ZNF674, SNAPC2, GRK4, SIM1, PDK3, RNF113A, LCMT1, LETM1, TSR3, HMG20B, PRDM8,
TARBP2, GSTT4, ALAS1, ASCL3, PRIM2, ZNF41, ABCA6, MAPK3, MYO9B, MYH8, MOBP, GSS, PLXNB3, MYBL2, PEPD, DNAH17, BPY2, SLC5A6, KLRC4, NOTCH4, FLT1, NRAP, DOCK5, CEBPE, CD101,
SIRPG, MLNR, GLRA2, SCN7A, EPO, LILRA2, NXPH4, RFPL1S, SPICE1, TCF15, ATP6V0C, CCL23, PRR4, CXCL13, AP1B1, ACSL6, PIR, TNNC2, SCN1A, MED25, RABGGTA, ASB7, ITGA9, OPA3, ATP10B,
SLC4A3, CST1, HBE1, GRK3, HS3ST2, PPFIBP2, ITIH5, NAA11, SERPINF1, TYRP1, MOB3B, TBX4, C3orf36, SELE, IL10, L3MBTL1, CDY1, HOXB13, CORT, KCNV2, SLC35E2A, MICAL1, PIK3C2G, RAPGEF3, ABCB6,
XYLT1, GAD2, GABARAPL3, NOC2L, CSTF2, IPCEF1, RGP1, MOG, AVIL, DEFB126, MGAT4C, UNC13A, ALOX12B, GJC2, PHF24, YIPF2, TPH1, MS4A2, CCL7, LFNG, CFAP44, TEAD4, PDC, LEP, SYNGR1,
PCDH8, FBXL6, STXBP1, FOXP3, LCP2, PTPRS, KL, PCYT1B, PDCD11, LOC100287387, TAB1, ASAH1, OR51E2, TOMM22, SOX14, RCC1L, SSTR4, TMEM176A, ZNF696, GSC2, CTTN, NIN, IL2, PLGRKT, IL26,
NMRK2, CILP, CALML3, GIMAP6, PHF8, S100G, PPP1R13B, RPS6KA2, IL17A, LGALS3BP, ANP32A-IT1, PACSIN2, KIR3DX1, ELN, POLG, ETV5, APLNR, ZIC4, RYR2, NNT, FASTKD2, LRRC31, TRAPPC14, SPOCK3, FLJ11710,
TGM1, POU6F2, CTDNEP1, SLC25A22, RAG1, PLSCR1, AVPR1A, TTPA, MMP25, SIRT6, NUMA1, S100A7, SDHB, SLC6A14, TRIM3, GLP1R, ZPR1, NT5M, FLJ13224, ARAP3, TRPM2, MRPS2, CD226, SNX29P2, ATG2A,
SRPK3, SMPD3, PTGES2, TAS2R7, RIMS1, NDUFA2, LILRP2, MRPS34, TULP2, KLHL4, KAT5, RIPPLY3, MAGEB4, PPEF2, CDC14A, FOXO4, LDB1, AKR7A2, MAGEB3, APOBEC3A, PNLIP, MCPH1, FEZF2, EDDM3A, C19orf53,
CCND3, WDR13, EIF3K, CACNA1G, LILRA3, DGCR6L, MMP20, H4C13, TRMU, IPO4, PSME3, CCL17, CCDC144A, BCL2L13, SLCO1B1, VARS1, PLA2R1, SPI1, TIMM10B, EIF4EBP1, GABRA3, RND1, CARM1, APOA2, ZNF556,
TRPC5, GRIA3, PDIA2, SMPX, CELF2, CACNA1F, MCF2L2, BACE2, CPTP, VIPR2, LOC100294145, PCDHB13, EFHC2, ORM1, EDDM3B, SLC6A8, EPHB4, ZFP64, KRT12, ESS2, UAP1L1, FBXO7, DGKB, SLC29A1, ZNF672,
FAT2, CRCT1, TLE6, GAS7, CLMN, CRLF2, CNDP2, PTH, TSKS, ATP1A1, OR7E87P, EXOSC5, HSPA12A, GM2A, TIMM8B, ZNF771, CHPT1, NINJ1, RRAGA, C9, PIN1P1, PDE6A, RFPL3S, MGAT1, PPP1R37,
PPP2R5B, CAPN10, RGS11, SCAI, MKRN3, LONRF3, HCFC1, LGI1, LRIT1, PADI4, BLCAP, SPRED2, ANKRD40CL, MRPS18C, RPL24, CREM, CCDC102B, BRINP3, RHCG, AZU1, IGF1, INTS1, TYK2, ZNF157, DPAGT1,
RNF31, LOC1720, TBC1D22B, GANAB, KRTAP1-1, ZC3H4, HMG20A, PAQR4, NOP14-AS1, EXOC7, DNPH1, C1QB, INPP5K, COX6B1, ADGRL1, PGM5, PSORS1C1, WDR83OS, RBM12B-AS1, AGBL3, PIGH, HTN1, EPN1, SHCBP1L, CSNK1E,
CDC37, STK25, EXOC6B, OR1F2P, ALDOAP2, CFAP46, SLIRP, ADGRD2, GNRHR, H2BC3, ADAMTS12, SPATA1, SOX3, AGPAT2, FANCE, CELA2A, GIPR, LINC00597, GZMA, EOLA2, MKRN1, QPCT, CDH8, GNGT1, CST5,
CD5, NTAN1, INKA2, PLA2G6, PLEKHF1, CST2, MAGEA11, CYBB, ITPKB, RPP25, IL6R, TRPV2, PLEKHB1, NEU3, CEP295, FPR1, GASK1B, LOC257152, ALLC, H4C2, HERC3, ZPR1P1, ST3GAL5, HSPA1L, ZNF132,
ACTA1, GABARAP, USP53, CIAO3, DUSP2, MS4A12, ARPC1B, DUSP4, CFHR4, DPYS, ADRA1A, POLR2J4, POM121L2, CCR6, LPA, NRP2, NOX5, FNDC8, NCR2, AMBRA1, KRT32, KIAA1661, ZFYVE26, HLA-DRB4, OGFOD3,
PPARA, KIAA0509, KLKB1, PAX4, CYP21A2, EPCIP, ATXN7L1, MLLT1, AKAP7, CCDC70, MAG, MFSD12, SLC4A5, ECHS1, TCL6, LOC57399, POLB, CLN8, BCAP31, CYP2C8, RAB6B, SPG21, NBL1, RNF32, GRM8,
PF4V1, PACS1, CHRNA1, ROS1, CXCR2, TSSK2, FAM224A, THTPA, MACF1, GRK1, REEP2, SLC17A3, DSTYK, ELOA2, NDUFC1, EXOSC1, ADH7, FIBP, SEMG1, STMN2, COMMD9, RNF5, MCAT, XRCC3, MGAM,
CD8B, CEACAM6, TDRD1, WNT2, BCL9, LATS1, IL18RAP, SIGLEC6, CASZ1, FCGR3B, LYSET, THAP3, DNAI7, BTBD8, KRT16, ZNF682, GPR22, CD28, KCNV1, RAB9BP1, CENPO, NAT8, CRISP1, NPRL3, GTF3C1,
CRYGB, USP49, MSRA, CA10, LOC100287590, LUZP2, PLSCR2, ETV3, CA5A, PIWIL2, SCARF1, ATAT1, SDC3, PLA2G2A, LALBA, TIMM10, ZFP2, CLCA3P, MUC4, LDLRAP1, DUX4L8, RPS15, PWAR5, SLC12A9, CPS1-IT1,
FIS1, DNAJC28, NYNRIN, NIF3L1, DAB1, GPR4, IL19, PDX1, DMP1, RPL3L, NEUROD1, ACD, ARMC7, IFNAR2, CIT, TLL1, BTC, ASB4, CCL1, ALKBH4, KLRA1P, CWH43, MEA1, NRGN, CARHSP1,
ZBED1, SASH1, TFPT, TP53AIP1, PI4KB, RIN1, MMRN1, RAB27A, SPATA31F2P, PDE6C, SLC34A1, AKAP6, MAP2K3, CYRIB, SENP3, ANKRD7, PGAP3, H3C7, MRPL23, PSMA7, ZNRF4, EIF2B2, ODF1, SHANK1, KSR1,
CXCR6, MYBPC1, FOLH1B, UTS2, OTUD7B, FBXO41, GTPBP10, ATP2B3, GDF9, ANKRD53, RYR3, NANS, C7, PRO2012, CHPF, RARS2, DUSP21, AXIN1, CYP2R1, FMO5, ARMCX4, KCND3, CS, ATP6V1F, MAP3K19,
SLC17A1, BNIP1, FABP7, AQP4, STEEP1, TAAR2, COLQ, OR3A2, CNTN6, DDN, DTYMK, FAM168A, ATP6V1B2, CAMK2A, TMEM184B, CLK3, TMEM268, DKKL1, PHOX2A, ENDOG, MAGED2, FBXL8, OMD, NR2C2, BAG3,
HCK, KIR2DL5A, ADI1, PHLDA2, FEN1, BCAN, MYF5, TRDN, ATP5MJ, LOC254896, ZNF135, NPAS1, BTBD7, DALRD3, RALGPS1, PELP1, MCOLN1, CCL24, TEF, NCAPD2, MTUS2, TSHR, PTGER3, ATOX1, GABRD,
TTLL4, PLEKHF2, PKLR, HAGH, RPA4, CBLIF, PRPSAP1, NEURL1, LAMB4, SULT1E1, HEXA-AS1, PAH, SLC35H1, GYPA, ANO2, H4C6, RPS3, MCM2, TRPM1, RRP9, TMCC2, GRHPR, PRL, IL18R1, SMR3A,
GJA4, SLC3A1, GP5, PAK5, JMJD7, ZNF80, TMEM63A, ARF3, TBX2, MECP2, FABP1, KCNJ13, MSMB, HSF4, SNHG20, CFAP70, PCDHB8, FAM124B, ZNF706, IL13, SFRP5, STAT5A, WNT7A, LARGE1, CD8A,
AMDHD2, PSCA, H2BC15, DEFB1, BATF3, CAMK1G, CHMP7, STAG3, ENTREP2, PHF2, PRF1, MAPKBP1, PLTP, SYT5, BAP1, PRKY, SLC22A6, CPOX, BLOC1S1, CRTC3, CFAP43, EIF2B4, ZHX3, S100A9, C3AR1,
HTR6, FLJ21369, FGF16, FRK, IMPG2, CFTR, TFAP2C, RPH3A, MYH1, TRIB2, TNK2, SLC43A3, ST18, ZNF257, ALDH18A1, CRTAM, AFF3, PDCD10, RALGPS2, BUD31, CSF2RA, KCNAB3, PDE12, PRLR, PMS2P4
